Organism: Homo sapiens
Source: Probes & Drugs

Targets (7):
- AURKB (aurora kinase B): biochemical pActivity 6.34
- COQ8A (coenzyme Q8A): inhibitor; biochemical pActivity 6.12
- EIF2AK1 (eukaryotic translation initiation factor 2 alpha kinase 1): biochemical pActivity 4.92
- EIF2AK3 (eukaryotic translation initiation factor 2 alpha kinase 3): biochemical pActivity 8.49; cellular pActivity 7.0
- ERCC2 (ERCC excision repair 2, TFIIH core complex helicase subunit): inhibitor; biochemical pActivity 5.81
- LCK (LCK proto-oncogene, Src family tyrosine kinase): biochemical pActivity 6.13
- MAP4K5 (mitogen-activated protein kinase kinase kinase kinase 5): inhibitor; biochemical pActivity 5.81

Compound: GSK683281A
